Organism: Homo sapiens
Source: Harmonizome dataset Reactome Pathways 2014
Set type: pathway

Genes (21):
- UBC (ubiquitin C)
- RSPO2 (R-spondin 2)
- USP8 (ubiquitin specific peptidase 8)
- RNF43 (ring finger protein 43)
- WNT3A (Wnt family member 3A)
- LGR6 (leucine rich repeat containing G protein-coupled receptor 6)
- UBB (ubiquitin B)
- ZNRF3 (zinc and ring finger 3)
- FZD4 (frizzled class receptor 4)
- RSPO3 (R-spondin 3)
- RSPO1 (R-spondin 1)
- RSPO4 (R-spondin 4)
- FZD8 (frizzled class receptor 8)
- LRP6 (LDL receptor related protein 6)
- LGR4 (leucine rich repeat containing G protein-coupled receptor 4)
- UBA52 (ubiquitin A-52 residue ribosomal protein fusion product 1)
- FZD5 (frizzled class receptor 5)
- RPS27A (ribosomal protein S27a)
- LGR5 (leucine rich repeat containing G protein-coupled receptor 5)
- FZD6 (frizzled class receptor 6)
- LRP5 (LDL receptor related protein 5)

Gene set: regulation of FZD by ubiquitination
Link: http://www.reactome.org/PathwayBrowser/#/R-HSA-4641263
